GeneRIF Biological Term Annotations
Organism: Homo sapiens
Source: Harmonizome
Statements describing functions of genes distilled from biomedical publications

PACS2, PSMC4, SLC25A4, TRAP1 (ermitochondria)
MAFF, MOGS, NFE2 (maffnfe2)
CDKAL1, HHEX (rs5015480)
HBP1, RB1 (prematuresenescence)
BAX, BID, CASP8, CYCS (traslocation)
CRYAB, CRYGB, CRYGC, CRYGD, CRYGS (gammadcrystallin)
GATA4, ZFPM2 (fog2gata4)
PACRG, PRKN (park2pacrg)
SHANK1, STAU1, TINCR (staufen1)
CRMP1, EVC, EVC2, LINC01587, STK32B, UNC13D (evc; Ellis van Creveld protein. This gene encodes a protein containing a leucine zipper and a transmembrane domain. This gene has been implicated in both Ellis-van Creveld syndrome (EvC) and Weyers acrodental dysostosis. [provided by RefSeq, Jul 2008] (NCBI Entrez Gene Database, 2121))
MMP1, MMP2, MMP9, PLAU, TIMP1, TIMP2 (mmpmmp129)
ADAM17, IL1B, P2RY1, PLA2G7, PON1, TLR2 (contaminating)
FUS, HTT, KPNB1, LGALS3, NXF1, TNPO1 (prolinetyrosine)
MIEF2, PITX3, RAI1, TNFRSF13B (smithmagenis)
GMDS, SLC35C1 (tumur)
BCL2, NFE2L2, TLR4, TNF (sensitizers)
ITGB1, TIMP1 (granulophysin)
CXXC1, DNMT1 (cfp1)
MIRLET7G, OLR1 (hsalet7g)
NF1, RET, VHL (dehydrogenasesvon)
RPL23, RPS13 (drugdetoxifying)
HLA-DQA1, SLC30A8 (nonswedes)
CNOT6L, MIR146A (cnot6l; CCR4-NOT transcription complex, subunit 6-like.  (NCBI Entrez Gene Database, 246175))
MMP2, MMP9 (rpecells)
ADRB3, NAT2 (c190t)
LIG4, RAG1, XRCC4 (rs1805388)
IL1B, LTF (diseasescolonizations)
ANAPC5, ANAPC7, EGFR, FOXO3, RELA (e1amediated)
LAT, LYN, MS4A2, PLCG1, PLSCR1 (cgamma1calcium)
GARS1, RPS13 (eubacterial)
